Relations of Homo sapiens CDC42EP3 in MSigDB transcription factor motif sets, through Pathway Commons

CDC42EP3 has its expression controlled by AR; ATP12A; CDC5L; CEBPB; CEBPG; ESRRA; FOXA1; FOXA2; FOXI1; FOXL1; GATA1; GATA6; HAND1; HNF1A; LEF1; MAZ; MEF2A; MEIS1; MYOD1; NF1; NHLH1; NKX2-1; PAX4; PDX1; POU1F1.
CDC42EP3 has its expression controlled by POU2F1; POU3F1; REPIN1; SP1; SRY; TBP; TCF3; TEF; TFCP2; VSX1; ZHX2.